Disease: periodontitis
Species: Rattus norvegicus
Database: Alliance of Genome Resources disease annotations
Description: A periodontal disease characterized by progressive destruction of the tooth-supporting apparatus including clinical attachment loss, alveolar bone loss, periodontal pocketing, and gingival bleeding, that is associated with inflammation and dysbiotic plaque biofilms.
Identifier: DOID:824
Synonyms: chronic pericementitis; pericementitis
Parent terms: is a bacterial infectious disease; is a periodontal disease
Child terms with annotated genes: Ehlers-Danlos syndrome periodontal type 1 (1); Ehlers-Danlos syndrome periodontal type 2 (1); aggressive periodontitis (18); periapical periodontitis (11)
Evidence codes: IDA direct assay; IEA electronic annotation; IEP expression pattern; IMP mutant phenotype

Associated genes (65):
- Hmgb1 (high mobility group box 1): marker, IEP PMID:24692854
- Cxcr4 (C-X-C motif chemokine receptor 4): marker via orthology, IEA based on CXCR4 (Hsa)
- Mir143 (microRNA 143): marker via orthology, IEA based on MIR143 (Hsa)
- Ccl12 (C-C motif chemokine ligand 12): marker via orthology, IEA based on CCL7 (Hsa); IEA based on CCL2 (Hsa)
- Il1rl1 (interleukin 1 receptor-like 1): marker via orthology, IEA based on IL1RL1 (Hsa)
- Ifngr1 (interferon gamma receptor 1): marker via orthology, IEA based on IFNGR1 (Hsa)
- Met (MET proto-oncogene, receptor tyrosine kinase): marker, IEP PMID:16827730
- Vip (vasoactive intestinal peptide): implicated, IDA PMID:19792856
- Cd274 (CD274 molecule): marker, IEP PMID:32346701
- Ccr2 (C-C motif chemokine receptor 2): marker via orthology, IEA based on CCR2 (Hsa)
- Gstm2 (glutathione S-transferase mu 2): implicated via orthology, IEA based on GSTM1 (Hsa)
- Nampt (nicotinamide phosphoribosyltransferase): marker, IEP PMID:26456152
- Elane (elastase, neutrophil expressed): implicated via orthology, IEA based on ELANE (Hsa)
- Dab2ip (DAB2 interacting protein): implicated via orthology, IEA based on DAB2IP (Hsa)
- Cxcl2 (C-X-C motif chemokine ligand 2): marker, IEP PMID:20096665
- Tlr4 (toll-like receptor 4): marker via orthology, IEA based on TLR4 (Hsa)
- Mmp1 (matrix metallopeptidase 1): implicated via orthology, IEA based on MMP1 (Hsa) | marker via orthology, IEA based on MMP1 (Hsa)
- Cd14 (CD14 molecule): marker, IEP PMID:17565820
- Mmp2 (matrix metallopeptidase 2): marker via orthology, IEA based on MMP2 (Hsa) | implicated, IDA PMID:24820783 | marker, IEP PMID:16845949
- Fmod (fibromodulin): marker via orthology, IEA based on FMOD (Hsa)
- Ripk3 (receptor-interacting serine-threonine kinase 3): marker via orthology, IEA based on RIPK3 (Hsa)
- Pdcd1 (programmed cell death 1): marker, IEP PMID:32346701
- Mir155 (microRNA 155): marker via orthology, IEA based on MIR155 (Hsa)
- Itgb2 (integrin subunit beta 2): marker via orthology, IEA based on ITGB2 (Hsa)
- Postn (periostin): marker, IEP PMID:24212842
- Rac2 (Rac family small GTPase 2): marker via orthology, IEA based on RAC2 (Hsa)
- Ccl7 (C-C motif chemokine ligand 7): marker via orthology, IEA based on CCL7 (Hsa)
- Adrb1 (adrenoceptor beta 1): implicated, IMP PMID:18275933 | implicated via orthology, IEA based on ADRB1 (Hsa)
- Cldn1 (claudin 1): marker, IEP PMID:22092031
- Tlr9 (toll-like receptor 9): marker via orthology, IEA based on TLR9 (Hsa)
- Il10 (interleukin 10): implicated via orthology, IEA based on IL10 (Hsa) | marker, IEP PMID:23843954; IEP PMID:30405072
- Ccl2 (C-C motif chemokine ligand 2): marker via orthology, IEA based on CCL2 (Hsa) | marker, IEP PMID:17876613
- Trem1 (triggering receptor expressed on myeloid cells 1): marker, IEP PMID:29972971
- Cd40lg (CD40 ligand): marker via orthology, IEA based on CD40LG (Hsa)
- Brinp3 (BMP/retinoic acid inducible neural specific 3): implicated via orthology, IEA based on BRINP3 (Hsa)
- Dsg1 (desmoglein 1): marker via orthology, IEA based on DSG1 (Hsa)
- Esr1 (estrogen receptor 1): implicated via orthology, IEA based on ESR1 (Hsa)
- Il33 (interleukin 33): marker via orthology, IEA based on IL33 (Hsa)
- Vcam1 (vascular cell adhesion molecule 1): marker, IEP PMID:20065945
- Cyp1a1 (cytochrome P450, family 1, subfamily a, polypeptide 1): implicated via orthology, IEA based on CYP1A1 (Hsa)
- Mmp9 (matrix metallopeptidase 9): implicated, IDA PMID:24820783
- Il1a (interleukin 1 alpha): marker via orthology, IEA based on IL1A (Hsa)
- Mme (membrane metallo-endopeptidase): marker via orthology, IEA based on MME (Hsa)
- Kcnk1 (potassium two pore domain channel subfamily K member 1): implicated via orthology, IEA based on KCNK1 (Hsa)
- Ntrk1 (neurotrophic receptor tyrosine kinase 1): marker, IEP PMID:20200421
- Il6 (interleukin 6): implicated via orthology, IEA based on IL6 (Hsa)
- App (amyloid beta precursor protein): marker via orthology, IEA based on APP (Hsa)
- Cxcl12 (C-X-C motif chemokine ligand 12): marker via orthology, IEA based on CXCL12 (Hsa)
- Vdr (vitamin D receptor): implicated via orthology, IEA based on VDR (Hsa)
- Il1rn (interleukin 1 receptor antagonist): implicated via orthology, IEA based on IL1RN (Hsa) | marker via orthology, IEA based on IL1RN (Hsa)
- Ager (advanced glycosylation end product-specific receptor): marker, IEP PMID:22924807 | marker via orthology, IEA based on AGER (Hsa)
- Tlr2 (toll-like receptor 2): marker via orthology, IEA based on TLR2 (Hsa)
- Tlr3 (toll-like receptor 3): marker via orthology, IEA based on TLR3 (Hsa)
- Lbp (lipopolysaccharide binding protein): marker, IEP PMID:23730973
- Mmp13 (matrix metallopeptidase 13): marker, IEP PMID:19393988
- Gstm1 (glutathione S-transferase mu 1): implicated via orthology, IEA based on GSTM1 (Hsa)
- Ltc4s (leukotriene C4 synthase): marker, IEP PMID:33491771
- Il1b (interleukin 1 beta): marker via orthology, IEA based on IL1B (Hsa) | marker, IEP PMID:23167849; IEP PMID:24586097
- Mmp1b (matrix metallopeptidase 1b (interstitial collagenase)): marker via orthology, IEA based on MMP1 (Hsa) | implicated via orthology, IEA based on MMP1 (Hsa)
- Mmp3 (matrix metallopeptidase 3): marker, IEP PMID:19961752
- Dsc1 (desmocollin 1): marker via orthology, IEA based on DSC1 (Hsa)
- Nes (nestin): marker via orthology, IEA based on NES (Hsa)
- Tnf (tumor necrosis factor): marker, IEP PMID:24586097
- Gnrh1 (gonadotropin releasing hormone 1): implicated via orthology, IEA based on GNRH1 (Hsa)
- Ppara (peroxisome proliferator activated receptor alpha): implicated, IDA PMID:21253492

Further genes annotated to more specific terms (17):
- Ppial4d (peptidylprolyl isomerase A (cyclophilin A)-like 4D)
- Tbx21 (T-box transcription factor 21)
- Tnfrsf11b (TNF receptor superfamily member 11B)
- Cxcr2 (C-X-C motif chemokine receptor 2)
- Gstt1 (glutathione S-transferase theta 1)
- C1r (complement C1r)
- Ciita (class II, major histocompatibility complex, transactivator)
- Il1r2 (interleukin 1 receptor type 2)
- Il17a (interleukin 17A)
- Il2 (interleukin 2)
- Col1a1 (collagen type I alpha 1 chain)
- Crp (C-reactive protein)
- Ccr3 (C-C motif chemokine receptor 3)
- Ppia (peptidylprolyl isomerase A)
- LOC100911252 (peptidyl-prolyl cis-trans isomerase A-like)
- C1s (complement C1s)
- Ctsc (cathepsin C)
